# L-threonylcarbamoyladenylate synthase (GO:0061710)

Organism: Homo sapiens
Source: miEAA, GO Annotations indirect mature

microRNAs (62):
hsa-miR-3136-3p, hsa-miR-503-5p, hsa-miR-200a-3p, hsa-miR-302b-5p, hsa-miR-141-3p, hsa-miR-607, hsa-miR-3133, hsa-miR-1263, hsa-miR-6811-3p, hsa-miR-365a-3p, hsa-miR-7157-5p, hsa-miR-3671, hsa-miR-30a-5p, hsa-miR-6504-3p, hsa-miR-15b-5p, hsa-miR-6735-3p, hsa-miR-424-5p, hsa-miR-4789-3p, hsa-miR-520d-5p, hsa-miR-484, hsa-miR-4310, hsa-miR-466, hsa-miR-4524a-5p, hsa-miR-16-5p, hsa-miR-4747-3p,
hsa-miR-15a-5p, hsa-miR-302c-5p, hsa-miR-7155-3p, hsa-miR-4643, hsa-miR-365b-3p, hsa-miR-633, hsa-miR-944, hsa-miR-3677-5p, hsa-miR-150-3p, hsa-miR-6873-5p, hsa-miR-3166, hsa-miR-4307, hsa-miR-9500, hsa-miR-7161-5p, hsa-miR-103a-3p, hsa-miR-548u, hsa-miR-455-3p, hsa-miR-107, hsa-miR-497-5p, hsa-miR-24-3p, hsa-miR-4284, hsa-miR-6838-5p, hsa-miR-4301, hsa-miR-7853-5p, hsa-miR-524-5p,
hsa-miR-425-5p, hsa-miR-6077, hsa-miR-195-5p, hsa-miR-186-5p, hsa-miR-105-5p, hsa-miR-302d-5p, hsa-miR-6847-5p, hsa-miR-4524b-5p, hsa-miR-4257, hsa-miR-3614-5p, hsa-miR-320a-3p, hsa-miR-3156-3p
